transcytosis
Drosophila melanogaster, Gene Ontology annotations

The directed movement of endocytosed material through the cell and its exocytosis from the plasma membrane at the opposite side.

Identifier: GO:0045056
Parent terms: is a vesicle-mediated transport; is a multicellular organismal process
Aspect: biological process
Evidence codes: IBA biological aspect of ancestor; IMP mutant phenotype

Genes annotated directly (3):
- Klp98A (Kinesin-like protein at 98A): involved in, IMP PMID:32665246
- p115 (p115): involved in, IBA
- Sec5 (Secretory 5): involved in, IMP PMID:16224820
